Organism: Caenorhabditis elegans
Source: GTRD 18.06 (part 2 of 2)
Method: at least one ChIP-seq meta-cluster of the factor in the promoter, -1000 to +100 bp from the transcription start site

Bound genes, continued:
let-504, let-607, let-630, let-70, let-711, let-716, let-858, let-92, let-99, lex-1, lgg-1, lgg-2, lgg-3, lgl-1, lhgd-1, lias-1, lig-1, lig-4, lin-13, lin-15B, lin-23, lin-25, lin-28, lin-35, lin-36,
lin-38, lin-40, lin-45, lin-46, lin-49, lin-5, lin-52, lin-53, lin-54, lin-59, lin-61, lin-66, lin-7, lin-9, linc-11, linc-118, linc-153, linc-2, linc-22, linc-27, linc-33, linc-44, linc-58, linc-60, linc-73,
linc-76, linc-78, linc-8, linc-81, linc-82, linc-91, linc-92, lipt-1, lir-3, lit-1, LLC1.120, lmd-1, lmd-2, lmp-1, lmtr-3, lnkn-1, lnp-1, lntl-1, lonp-1, lpd-2, lpd-3, lpd-6, lpd-7, lpd-9, lrk-1,
lron-10, lrpr-1, lsd-1, lsm-1, lsm-4, lsm-5, lsm-6, lsm-7, lst-5, lst-6, lsy-12, lsy-13, lsy-2, ltd-1, luc-7L3, M01E5.3, M01E5.4, M01F1.4, M01F1.9, M01G5.1, M02B7.2, M02D8.3, M02E1.1, M03C11.3, M03D4.74,
M03D4.75, M03D4.77, M03D4.78, M03F4.12, M04B2.11, M04B2.12, M04B2.4, M04F3.4, M04F3.5, M110.3, M117.11, M117.12, M142.5, M163.19, M28.13, M57.1, M7.15, M70.5, M79.11, M79.14, M79.15, maa-1, mab-20, mab-31, madd-3,
madf-11, madf-2, madf-8, madf-9, maea-1, mafr-1, mag-1, mai-2, mak-1, mak-2, malt-1, mam-2, manf-1, mans-1, mans-3, maph-1.1, maph-9, marb-1, mars-1, mask-1, mat-1, math-33, mau-2, mbd-2, mbf-1,
mbk-1, mboa-7, mca-2, mccc-1, mcd-1, mce-1, mcm-10, mcm-2, mcm-3, mcm-3AP, mcm-4, mcm-5, mcm-6, mcm-7, mcrs-1, mct-6, mdf-1, mdf-2, mdh-2, mdl-1, mdt-1.2, mdt-18, mdt-19, mdt-22, mdt-26,
mdt-6, mdt-9, mec-6, mecr-1, mei-1, meic-1, mek-1, mekk-3, mel-26, mel-28, mel-46, melo-1, melo-2, memb-1, mep-1, mes-2, mes-6, mesp-1, met-1, metl-1, metl-17, metl-2, metl-9, mett-10, mev-1,
mex-1, mff-2, mfsd-13.1, mgrn-1, mib-1, mics-1, micu-1, micu-3, mif-3, mif-4, mig-17, mig-21, mig-22, mig-38, mig-5, miga-1, mir-1831, mir-2, mir-2207, mir-2213, mir-2218.1, mir-2218.2, mir-229, mir-253, mir-271,
mir-35, mir-353, mir-354, mir-36, mir-37, mir-38, mir-39, mir-392, mir-40, mir-41, mir-42, mir-43, mir-44, mir-49, mir-4929, mir-4932, mir-4934, mir-4936, mir-52, mir-53, mir-54, mir-55, mir-5549, mir-5595, mir-56,
mir-58.1, mir-62, mir-64, mir-65, mir-73, mir-74, mir-80, mir-8186.2, mir-8192, mir-8196.1, mir-8196.2, mir-8201, mir-90, miro-1, mis-12, misc-1, mix-1, miz-1, mlc-5, mlcd-1, mlk-1, mnat-1, mnk-1, moa-2, moag-4,
mob-3, moc-3, mocs-1, mog-3, mog-4, mog-5, mogs-1, mpdu-1, mppb-1, mpst-1, mpz-5, mrck-1, mre-11, mrg-1, mrp-2, mrp-5, mrpl-1, mrpl-12, mrpl-15, mrpl-16, mrpl-17, mrpl-18, mrpl-19, mrpl-2, mrpl-28,
mrpl-35, mrpl-36, mrpl-37, mrpl-39, mrpl-40, mrpl-44, mrpl-45, mrpl-47, mrpl-49, mrpl-55, mrpl-58, mrpl-9, mrpr-1, mrps-10, mrps-12, mrps-15, mrps-16, mrps-17, mrps-18A, mrps-18C, mrps-21, mrps-24, mrps-25, mrps-28, mrps-34,
mrps-35, mrps-6, mrps-7, mrps-9, mrt-2, msh-5, msra-1, mtch-1, mtcu-2, mtg-1, mtm-3, mtm-5, mtm-9, mtr-4, mtss-1, mtx-1, mut-15, mut-16, mut-7, mvb-12, mxl-2, myrf-1, myrf-2, mys-1, nap-1,
nape-2, nars-1, nasp-2, natb-1, natc-1, nath-10, nbet-1, ncap-1, ncbp-1, ncbp-2, ndab-1, ndab-2, ndc-80, ndk-1, ndua-1, ndua-13, ndua-2, ndua-5, ndua-7, ndua-8, ndub-11, ndub-3, ndub-7, ndub-8, nduc-2,
nduf-11, nduf-2.2, nduf-6, nduf-9, ndus-8, nduv-2, nduv-3, ndx-6, ndx-7, ned-8, nefr-1, nep-26, nfi-1, nfm-1, nfx-1, nfya-1, nfyc-1, ngat-1, nhl-2, nhr-119, nhr-13, nhr-135, nhr-142, nhr-228, nhr-237,
nhr-256, nhr-3, nhr-32, nhr-35, nhr-44, nhr-47, nhr-48, nhr-49, nhr-56, nhr-58, nhr-59, nhr-68, nhr-71, nhr-78, nhr-8, nhx-5, nifk-1, nipi-3, nkat-3, nlp-4, nmad-1, nmat-2, nmt-1, nobh-1, noca-2,
nog-1, nol-10, nol-14, nol-16, nol-53, nol-56, nol-58, nol-6, nola-3, nono-1, nop-1, nos-3, nosr-1, npp-1, npp-10, npp-12, npp-13, npp-14, npp-15, npp-16, npp-18, npp-19, npp-2, npp-20, npp-21,
npp-22, npp-23, npp-25, npp-27, npp-3, npp-5, npp-6, npp-7, npp-8, npp-9, npr-23, nprt-1, nra-2, nra-4, nrd-1, nrde-2, nrde-3, nrde-4, nse-1, nse-4, nsf-1, nspc-17, nsph-1.2, nssp-71, nst-1,
nstp-10, nstp-6, nsun-1, nsun-5, ntl-11, ntl-2.1, ntl-4, nuaf-1, nuaf-7, nubp-1, nucb-1, nucl-1, num-1, nuo-1, nuo-2, nuo-3, nuo-6, nurf-1, nxf-1, nxt-1, nyn-2, obr-4, ocrl-1, oga-1, ogt-1,
ooc-3, orc-1, orc-3, orc-4, orc-5, osgn-1, ostb-1, ostd-1, ostf-4, otub-1, otub-2, paa-1, pab-1, pab-2, pabp-2, pafo-1, pak-2, pals-22, pals-27, panl-2, panl-3, pap-1, paqr-1, paqr-2, par-2,
par-3, par-5, pars-2, pas-2, pas-3, pas-4, pas-5, pas-7, pash-1, pat-4, pat-6, patr-1, pbrm-1, pbs-1, pbs-2, pbs-3, pbs-7, pcaf-1, pcca-1, pccb-1, pcf-11, pch-2, pcmd-1, pcn-1, pcrg-1,
pde-12, pde-6, pdhb-1, pdhk-2, pdi-1, pdi-2, pdi-3, pdi-6, pdp-1, pdr-1, pdtf-1, pek-1, pen-2, penr-1, perm-3, pes-5, pes-9, pfd-1, pfd-3, pfd-4, pfd-5, pfd-6, pfn-2, pfs-2, pgam-5,
pges-2, pghm-1, phaf-1, phb-1, phb-2, phf-14, phf-15, phf-34, phip-1, phka-1, phm-2, pho-11, picd-1, pid-3, pif-1, pifk-1A, pifk-1B, pig-1, piga-1, pigb-1, pigl-1, pigm-1, pign-1, piit-1, pik-1,
piki-1, pinn-1, pir-1, pir-2, pis-1, pisy-1, pix-1, pkc-3, pkhm-2, plc-4, pld-1, plp-1, plp-2, plpp-1.3, plrg-1, pmlr-1, pmp-3, pms-2, pnn-1, pnpt-1, pola-1, pold-1, pole-1, pole-4, polh-1,
polk-1, polq-1, popl-1, pot-3, ppcd-1, ppfr-1, ppfr-2, ppfr-4, ppgn-1, pph-4.1, pph-4.2, pph-5, ppk-3, ppm-1.A, ppm-1.D, ppm-1.G, ppm-1.H, ppm-2, pptr-2, pqbp-1.1, pqbp-1.2, pqe-1, pqn-20, pqn-21, pqn-27,
pqn-41, pqn-42, pqn-51, pqn-53, pqn-59, pqn-68, pqn-70, pqn-80, pqn-87, praf-3, prcc-1, prel-1, prel-3, pri-1, pri-2, prmn-1, prmt-1, prmt-9, pro-1, pro-3, prom-1, prp-17, prp-18, prp-19, prp-21,
prp-31, prp-4, prp-40, prp-6, prp-8, prpf-4, prx-1, prx-19, pry-1, psf-1, psf-2, psf-3, psme-4, ptp-2, ptpn-22, ptr-15, ptrn-1, puf-12, puf-9, pus-1, pvf-1, pxf-1, qars-1, R01B10.2, R01B10.7,
R01H2.8, R02F2.1, R02F2.4, R02F2.7, R03G5.6, R03G8.4, R04A9.t1, R04E5.9, R04F11.2, R04F11.5, R05D7.2, R05D7.9, R05F9.14, R05F9.9, R05G6.4, R05G6.5, R06C1.10, R06C1.4, R06C1.8, R06F6.12, R06F6.8, R07B7.20, R07E3.4, R07E4.3, R07E4.5,
R07E5.16, R07E5.17, R07E5.7, R07G3.14, R08D7.4, R08D7.8, R08E3.3, R106.6, R106.8, R107.5, R10A10.3, R10D12.13, R10E11.10, R10E11.9, R10E4.1, R11.t1, R11.t2, R11.t3, R119.5, R11H6.2, R11H6.5, R12C12.13, R12C12.5, R12C12.6, R12C12.7,
R12C12.8, R12E2.13, R12E2.17, R12E2.18, R13A5.16, R13A5.7, R13G10.5, R144.16, R148.3, R151.11, R151.12, R160.11, R166.2, R186.3, R186.8, R53.11, R53.4, R53.9, R74.11, rab-1, rab-11.1, rab-14, rab-18, rab-19, rab-3,
rab-39, rab-5, rab-6.2, rab-7, rab-8, rabn-5, rack-1, rad-23, rad-51, rad-54.L, rad-54.L2, rae-1, ragc-1, ral-1, ran-1, ran-3, ran-4, ran-5, rars-1, rbbp-5, rbc-1, rbc-2, rbd-1, rbg-1, rbg-2,
rbg-3, rbm-12, rbm-25, rbm-28, rbm-3.1, rbm-3.2, rbm-39, rbm-42, rbm-5, rbm-7, rbmx-2, rbpl-1, rbr-2, rbx-1, rbx-2, rcat-1, rcor-1, rcq-5, rde-10, rde-12, rde-2, rde-3, rde-4, rde-8, rec-1,
reps-1, rer-1, rfc-1, rfc-2, rfc-4, rfgp-2, rfl-1, rfp-1, rft-2, rga-1, rga-4, rga-8, rgr-1, rgs-5, rha-2, rheb-1, rib-2, ribo-1, ric-19, ric-3, rict-1, rif-1.1, rike-1, ril-1, ril-2,
riok-2, rme-1, rme-4, rme-8, rmh-2, rml-5, rnf-1, rnf-121, rnh-2, rnp-2, rnp-6, rnr-1, rom-4, rom-5, romo-1, row-1, rpa-2, rpac-19, rpap-2, rpb-10, rpb-11, rpb-12, rpb-2, rpb-3, rpb-4,
rpb-5, rpb-6, rpb-7, rpb-8, rpc-1, rpia-1, rpl-10a, rpl-10L, rpl-11.2, rpl-12, rpl-13, rpl-14, rpl-15, rpl-17, rpl-18, rpl-18A, rpl-19, rpl-21, rpl-22, rpl-23, rpl-23A.2, rpl-24, rpl-26, rpl-27A, rpl-28,
rpl-29, rpl-3, rpl-30, rpl-31, rpl-32, rpl-34, rpl-35, rpl-35A, rpl-36, rpl-36A, rpl-37.1, rpl-37A, rpl-38, rpl-39, rpl-4, rpl-41.1, rpl-41.2, rpl-5, rpl-6, rpl-7, rpl-7A, rpl-8, rpl-9, rplp-0, rplp-2.1,
rpn-1, rpn-11, rpn-12, rpn-13, rpn-2, rpn-3, rpn-5, rpn-6.1, rpn-7, rpn-8, rpn-9, rpoa-1, rpoa-2, rpr-1, rps-10, rps-11, rps-12, rps-13, rps-14, rps-15, rps-15A, rps-17, rps-18, rps-19, rps-2,
rps-20, rps-21, rps-23, rps-24, rps-25, rps-26, rps-27, rps-27A, rps-28, rps-29, rps-3, rps-3A, rps-4, rps-5, rps-6, rps-7, rps-8, rps-9, rpsa-1, rpt-1, rpt-2, rpt-3, rpt-4, rpt-6, rrf-3,
rrn-4.7, rrp-1, rrsr-1, rsa-1, rsa-2, rsd-3, rsl-24D1, rsp-1, rsp-2, rsp-3, rsp-5, rsp-6, rsp-7, rsp-8, rsr-1, rsr-2, rsu-1, rsy-1, rtcb-1, rtfo-1, rund-1, ruvb-1, ruvb-2, sac-2, sacm-1L,
sam-4, sams-3, san-1, sap-140, saps-1, sar-1, sars-2, sart-3, sas-4, sas-5, sas-6, sas-7, sav-1, sax-1, sax-2, sax-7, sbt-1, scc-1, scc-2, scc-3, scd-1, sco-1, scp-1, scpl-3, scpr-1,
scyl-1, sdc-1, sdc-2, sdc-3, sdha-1, sdhd-1, sds-22, sdz-1, sec-12, sec-15, sec-16A.1, sec-16A.2, sec-22, sec-23, sec-24.1, sec-3, sec-31, sec-5, sec-61.A, sec-61.B, sec-61.G, sec-62, sec-8, seip-1, sek-3,
sel-1, sel-10, sel-12, sel-2, sel-5, sel-9, selt-1.1, sem-5, sep-1, serp-1.1, serp-1.2, serr-1, set-10, set-16, set-17, set-2, set-21, set-26, set-4, set-6, sft-1, sft-4, sftb-1, sftb-2, sftb-6,
sftd-3, sfxn-1.2, sgt-1, shc-1, sike-1, simr-1, sin-3, sip-1, sir-2.1, sir-2.2, ska-1, ska-3, skih-2, skn-1, skpt-1, skr-1, skr-21, slc-25A32, slc-25A42, slc-25A46, slc-30A5, slc-30A9, slc-36.1, slc-36.4, sld-2,
slmp-1, slr-2, slrp-1, sls-1.11, sls-2.1, sls-2.14, sls-2.15, sls-2.16, sls-2.18, sls-2.2, sls-2.3, sls-2.4, sls-2.5, sls-2.7, sls-2.8, sluh-7, sly-1, smap-1, smc-3, smc-4, smc-5, smc-6, smcl-1, smcr-8, smg-1,
smg-2, smg-8, smgl-1, smgl-2, smn-1, smo-1, smr-1, smrd-1, sms-2, smu-1, smu-2, smy-1, smy-2, smy-3, sna-2, sna-3, snap-1, snb-1, snf-10, snf-6, snfc-5, snpc-1.1, snpc-3.4, snpc-4, snpn-1,
snr-1, snr-2, snr-3, snr-4, snr-6, snr-7, snrp-27, snrp-3, snrp-40.1, snt-2, snu-13, snu-23, snu-66, snx-1, snx-13, snx-3, sod-1, sod-2, sop-2, sop-3, sor-3, sorf-1, spas-1, spat-1, spat-2,
spat-3, spc-1, spcs-1, spcs-2, spcs-3, spd-1, spd-2, spd-5, spdl-1, spds-1, spe-36, spe-39, spe-41, spe-48, spe-6, spg-7, spgt-1, spig-12, spig-18, spin-4, spk-1, spn-4, spo-11, spot-1, spr-1,
spr-2, spt-16, sptl-3, sqd-1, sql-1, sqv-1, sqv-3, srd-4, srd-6, srdf-3, sre-1, srh-16, srh-170, srh-2, srh-89, sri-5, srm-3, srp-7, srpa-68, srpa-72, srpr-2.2, srpr-3, srr-10, srrt-1, srt-63,
sru-48, srv-21, srx-89, srz-42, srz-97, ssb-1, ssup-72, sta-1, stau-1, stc-1, sti-1, stip-1, stl-1, stn-1, str-12, str-253, strl-1, strm-1, stt-3, sucl-1, sucl-2, suco-1, suds-3, suf-1, sulp-8,
sumv-1, sup-17, sup-35, sup-36, sup-39, sup-6, supr-1, sur-2, sur-7, sut-1, sut-2, sut-6, swd-2.2, swp-1, sws-1, swsn-1, swsn-2.2, swsn-3, swsn-4, swsn-6, swsn-7, swsn-9, swt-4, syd-2, syf-1,
syf-2, syf-3, sym-1, sym-3, sym-4, symk-1, syp-2, syp-4, sys-1, syx-5, szy-20, T01B7.5, T01C3.2, T01G1.t2, T01H3.3, T01H3.5, T02C12.6, T02C12.7, T02E1.2, T02H6.11, T03F1.12, T03F1.6, T04A8.8, T04C10.7, T04C10.8,
T04C10.9, T04C12.18, T04C12.22, T04C12.24, T04D3.5, T04F8.2, T04G9.6, T05A12.3, T05A12.4, T05A6.14, T05A7.6, T06A4.7, T06D8.11, T06D8.13, T06D8.17, T06D8.9, T06E6.1, T06E8.4, T06E8.6, T06G6.13, T06G6.15, T07A9.12, T07A9.15, T07D3.12, T07E3.4,
T07F10.3, T07F12.2, T07F8.4, T08B6.64, T08G5.11, T09A5.15, T09A5.18, T09A5.4, T09B4.2, T09B4.21, T09B4.3, T09B4.8, T09B9.4, T09F3.4, T10B11.6, T10B5.13, T10B5.3, T10B5.4, T10D4.6, T10E9.2, T10E9.8, T11G6.2, T11G6.4, T11G6.5, T12B5.16,
T12G3.11, T13C5.6, T13F2.2, T13F2.6, T13G4.4, T13H2.6, T13H2.8, T13H2.9, T14B1.1, T14B4.3, T14G11.1, T14G8.3, T15B7.15, T16G1.18, T16G1.9, T18D3.1, T18D3.9, T19A5.13, T19A5.8, T19A6.1, T19B4.5, T19C3.11, T19C4.11, T19C4.16, T19E7.25,
T19E7.29, T20B12.3, T20F10.2, T20F7.1, T21B10.4, T21E3.2, T21G5.7, T22C1.1, T22C1.11, T22C1.12, T22C1.17, T22C1.6, T22D1.19, T23F11.10, T23F11.9, T23F6.3, T23G11.11, T23G11.12, T23H2.3, T24B8.12, T24B8.21, T24B8.22, T24B8.3, T24B8.7, T24D1.2,
T24D1.6, T24D8.11, T24D8.14, T24G10.2, T24H10.1, T24H10.11, T25C12.7, T25D3.4, T25D3.6, T25D3.7, T25G3.3, T26A5.10, T26A8.4, T26A8.6, T26C11.10, T26C11.4, T26C11.9, T26C11.t1, T26E3.13, T26E3.4, T26G10.1, T27A1.1, T27A8.8, T27D1.4, T27E4.1,
T27E4.12, T27E4.22, T27E9.2, T27F2.6, T27F7.8, T28A11.22, T28B11.1, T28B11.14, T28B11.17, T28B11.18, T28B8.1, T28C6.3, T28C6.7, T28D6.6, T28D9.1, T28D9.11, T28D9.13, T28F2.2, T28F3.5, T28F4.1, T28F4.4, tads-1, taf-10, taf-11.1, taf-11.3,
taf-12, taf-3, taf-4, taf-5, taf-6.2, taf-7.2, taf-8, tag-123, tag-124, tag-131, tag-266, tag-267, tag-273, tag-280, tag-281, tag-294, tag-296, tag-30, tag-322, tag-325, tag-340, tag-342, tag-353, tag-52, tag-65,
tag-72, tag-77, tank-1, tap-1, tars-1, tasp-1, tba-2, tbb-1, tbc-1, tbc-11, tbc-14, tbc-3, tbcb-1, tbcd-1, tbck-1, tbg-1, tcab-1, tcer-1, tdp-1, tdpt-1, teg-1, teg-4, tent-5, tex-2, tfg-1,
tftc-1, tgn-38, tgs-1, thoc-1, thoc-2, thoc-3, thoc-5, thoc-7, thum-1, tiar-1, tiar-2, tif-1A, tim-1, timm-17B.1, timm-23, tin-13, tin-9.1, tin-9.2, tipn-1, tlf-1, tmbi-4, tmed-1, tmed-10, tmed-3, tmem-107,
tmem-131, tmem-39, tns-1, toc-1, toe-2, tofu-1, tofu-5, tom-1, tomm-20, tomm-40, tomm-70, top-2, tos-1, tost-1, tpp-2, tra-4, tram-1, trap-1, trap-2, trap-3, trap-4, tre-1, tres-1, trm-1, trm-2A,
trmt-10A, trpp-10, trpp-9, trr-1, try-5, tsfm-1, tsn-1, tsp-12, tsp-21, tspo-1, tsr-2, ttb-1, ttc-37, ttc-4, ttc-5, ttc-7, ttll-4, tts-2, tub-2, tufm-1, tufm-2, tut-2, twf-2, txbp-3, txdc-15,
txdc-9, tyms-1, uaf-2, uba-2, uba-5, ubc-12, ubc-18, ubc-19, ubc-20, ubc-25, ubc-3, ubc-6, ubc-7, ubc-9, ubh-4, ubl-5, ubq-1, ubq-2, ubql-1, ubr-4, ubr-5, ubxn-1, ubxn-2, ubxn-3, ubxn-4,
ubxn-6, ucr-1, ucr-2.1, ucr-2.2, uev-1, ufbp-1, ufc-1, ufd-1, ufd-2, ufd-3, uggt-1, ugt-28, ulp-2, umps-1, unc-108, unc-11, unc-112, unc-115, unc-14, unc-16, unc-18, unc-23, unc-26, unc-33, unc-36,
unc-37, unc-40, unc-45, unc-50, unc-59, unc-60, unc-61, unc-69, unc-73, unc-76, unc-78, unc-84, unc-85, unc-94, uncp-18, ung-1, uri-1, urm-1, use-1, usip-1, uso-1, usp-14, usp-3, usp-39, usp-4,
usp-48, usp-5, usp28, utp-20, utx-1, uvs-1, vab-10, vang-1, vars-1, vav-1, vbh-1, VC5.2, vdac-1, vem-1, VF15C11L.1, VF15C11L.2, VF23B12L.1, vgln-1, vha-1, vha-10, vha-12, vha-13, vha-14, vha-15, vha-16,
vha-17, vha-19, vha-3, vha-4, vha-8, vha-9, vig-1, viln-1, vnut-1, vpr-1, vps-13D, vps-2, vps-20, vps-24, vps-25, vps-26, vps-28, vps-32.1, vps-33.1, vps-33.2, vps-35, vps-36, vps-37, vps-39, vps-4,
vps-45, vps-50, vps-51, vps-60, vps-72, vtip-1, VW02B12L.2, VW02B12L.t1, vwa-8, W01C9.6, W01D2.3, W01D2.9, W01G7.4, W01H2.11, W02B3.3, W02D3.4, W02D7.6, W02D9.2, W02F12.11, W02H5.11, W02H5.17, W02H5.2, W03A5.2, W03B1.9, W03C9.5,
W03F8.4, W03F9.1, W03F9.2, W03H9.2, W04A8.1, W04A8.2, W04A8.6, W04B5.3, W04B5.5, W04C9.2, W04C9.4, W04C9.6, W04D2.14, W04D2.4, W04D2.7, W05B2.8, W05H12.4, W05H7.1, W05H9.4, W06A7.12, W06A7.8, W06B11.7, W06B11.9, W06D11.1, W06D4.3,
W06H8.12, W06H8.13, W06H8.15, W06H8.16, W06H8.17, W06H8.5, W06H8.6, W07E6.5, W08E12.7, W08E3.4, W08F4.3, W09B6.4, W09C5.1, W09C5.12, W09C5.9, W09G10.t1, W09G3.8, W10C8.12, wago-4, wapl-1, WBGene00007069, WBGene00010429, WBGene00016041, WBGene00017915, WBGene00021803,
WBGene00195249, wbp-11, wbp-4, wdfy-2, wdfy-3, wdr-12, wdr-20, wdr-23, wdr-46, wdr-48, wdr-5.2, wdr-5.3, wdr-60, wee-1.3, wht-3, wip-1, wrb-1, wrm-1, wshc-2, wts-1, wve-1, wwp-1, xbp-1, xbx-6, xnd-1,
xnp-1, xpb-1, xpo-1, xpo-2, xpo-3, xpo-7, Y104H12D.2, Y105C5A.1268, Y105C5A.1272, Y105C5A.1284, Y105C5B.19, Y105E8A.2, Y105E8A.20, Y105E8B.15, Y105E8B.7, Y106G6D.5, Y106G6E.7, Y106G6H.16, Y106G6H.6, Y110A2AR.1, Y110A7A.23, Y110A7A.24, Y110A7A.9, Y111B2A.12, Y111B2A.25,
Y111B2A.34, Y116A8B.1, Y116A8C.50, Y116A8C.9, Y119C1A.1, Y119C1B.10, Y119D3B.12, Y119D3B.27, Y11D7A.10, Y17D7C.3, Y17G7B.18, Y17G7B.22, Y17G7B.25, Y17G9B.11, Y17G9B.5, Y18D10A.3, Y18D10A.4, Y22D7AL.10, Y23H5A.9, Y24D9A.10, Y24D9A.7, Y24D9A.9, Y24F12A.1, Y25C1A.13, Y25C1A.8,
Y32B12B.2, Y32G9A.13, Y32G9A.2, Y32H12A.8, Y34B4A.15, Y34B4A.2, Y34B4A.7, Y34D9A.3, Y34D9A.8, Y37A1B.332, Y37A1B.333, Y37A1B.335, Y37A1B.336, Y37A1B.337, Y37B11A.3, Y37E11AL.3, Y37E11AM.2, Y37E11B.1, Y37E11B.11, Y37E11B.16, Y37E11B.5, Y37E11B.6, Y37E3.20, Y37E3.21, Y37E3.22,
Y37E3.27, Y37E3.29, Y37F4.11, Y37F4.7, Y38A10A.10, Y38A10A.8, Y38C1AA.1, Y38C1AA.16, Y38C1BA.1, Y38E10A.22, Y38E10A.24, Y38E10A.30, Y38E10A.31, Y38E10A.33, Y38E10A.t1, Y38F2AL.10, Y38F2AL.12, Y38F2AL.8, Y38F2AR.16, Y39A1A.21, Y39A1A.22, Y39A1A.28, Y39A3CL.3, Y39A3CL.4, Y39A3CL.7,
Y39B6A.13, Y39B6A.3, Y39B6A.34, Y39B6A.37, Y39B6A.43, Y39B6A.74, Y39E4B.10, Y39E4B.6, Y39G10AR.11, Y39G10AR.9, Y39G8B.2, Y40B1B.7, Y41C4A.11, Y41C4A.23, Y41C4A.9, Y41D4A.4, Y41D4A.6, Y41D4B.4, Y41E3.1, Y41E3.459, Y41E3.7, Y41E3.8, Y42H9AR.1, Y42H9AR.4, Y42H9B.10,
Y43B11AR.7, Y43F4B.10, Y43F8B.2, Y43F8C.22, Y43F8C.7, Y44A6C.1, Y44A6C.4, Y44E3A.1, Y45F10D.7, Y45G12B.2, Y45G5AM.7, Y46E12BL.2, Y46E12BL.9, Y46G5A.18, Y46G5A.40, Y47D3A.1, Y47D3A.14, Y47D3B.23, Y47D3B.24, Y47G6A.14, Y47G6A.3, Y47H9C.14, Y47H9C.8, Y48A6B.3, Y48A6C.4,
Y48B6A.18, Y48B6A.21, Y48B6A.23, Y48C3A.20, Y48C3A.25, Y48G10A.2, Y48G8AL.13, Y48G8AL.17, Y48G8AL.18, Y48G8AL.19, Y49A10A.2, Y49E10.16, Y49E10.34, Y49E10.36, Y49F6B.2, Y49F6B.8, Y4C6B.1, Y4C6B.7, Y4C6B.99, Y50D4A.1, Y50D4A.4, Y50D4A.5, Y50D4C.5, Y50D7A.8, Y50E8A.5,
Y51H4A.939, Y51H7C.3, Y51H7C.7, Y52B11A.10, Y52B11A.19, Y52B11A.3, Y53C10A.6, Y53C12A.3, Y53C12B.1, Y53F4B.11, Y53F4B.19, Y53F4B.38, Y53F4B.47, Y53F4B.54, Y53F4B.9, Y53G8AM.8, Y53G8AR.6, Y53G8AR.8, Y53H1A.2, Y54E10A.10, Y54E10A.11, Y54E10A.6, Y54E10BR.2, Y54E5A.5, Y54E5B.2,
Y54F10AL.1, Y54F10BM.13, Y54F10BM.9, Y54G11A.17, Y54G11A.2, Y54G2A.40, Y54G2A.58, Y54G2A.68, Y54G2A.69, Y54G9A.17, Y55B1AR.2, Y55D9A.2, Y55F3AM.13, Y55F3AM.9, Y55F3AR.2, Y55F3BR.1, Y55F3BR.15, Y55F3BR.17, Y55F3BR.19, Y55F3BR.9, Y56A3A.31, Y57A10A.38, Y57E12AL.1, Y57E12AL.6, Y57G11A.225,
Y57G11C.1135, Y57G11C.1146, Y57G11C.22, Y57G11C.3, Y57G11C.33, Y57G11C.36, Y57G11C.5, Y58A7A.3, Y59A8B.12, Y59A8B.24, Y59A8B.37, Y59C2A.2, Y59C2A.3, Y59E9AL.36, Y61A9LA.10, Y61A9LA.3, Y62E10A.20, Y62F5A.12, Y62F5A.14, Y62F5A.15, Y62F5A.16, Y65B4A.8, Y65B4BR.10, Y66D12A.10, Y66D12A.21,
Y66D12A.7, Y67A10A.14, Y67D2.2, Y67D2.5, Y67D8A.6, Y67D8A.7, Y67D8C.16, Y67H2A.10, Y67H2A.2, Y69A2AR.1, Y69A2AR.18, Y69A2AR.39, Y69E1A.15, Y69H2.7, Y71A12B.12, Y71A12B.18, Y71A12B.22, Y71A12B.26, Y71A12B.30, Y71A12B.31, Y71F9AL.19, Y71F9AL.9, Y71F9AR.2, Y71F9B.6, Y71G12A.4,
Y71G12B.13, Y71G12B.30, Y71G12B.35, Y71H2AM.20, Y71H2AM.3, Y71H2AM.6, Y71H2B.8, Y73B6BL.29, Y73C8B.2, Y73E7A.1, Y73E7A.6, Y73F8A.1173, Y73F8A.12, Y73F8A.13, Y73F8A.26, Y73F8A.5, Y73F8A.t4, Y74C9A.6, Y75B12B.16, Y75B8A.18, Y75B8A.19, Y75B8A.23, Y75B8A.31, Y75B8A.7, Y76B12C.6,
Y77E11A.7, Y7A9D.66, Y81G3A.1, Y82E9BR.1, Y82E9BR.19, Y82E9BR.27, Y82E9BR.3, Y82E9BR.30, Y87G2A.1, Y87G2A.16, Y87G2A.18, Y87G2A.2, Y87G2A.25, Y92H12A.5, Y92H12BM.1, Y92H12BR.2, Y92H12BR.3, Y94H6A.3, Y95B8A.6, Y97E10AL.4, Y97E10AR.1, Y97E10AR.6, Y97E10C.1, yars-2, yif-1,
yju-2, ymel-1, zak-1, ZC13.1, ZC204.14, ZC21.10, ZC247.2, ZC247.6, ZC262.2, ZC262.7, ZC328.3, ZC328.5, ZC373.5, ZC404.17, ZC412.13, ZC412.15, ZC434.4, ZC443.3, ZC443.8, ZC477.16, ZC477.3, ZC477.4, ZC506.1, ZC518.8, ZC581.14,
ZC8.6, zen-4, zfp-1, zfp-2, zfp-3, zfr-1, zfyv-19, zhit-1, zig-8, zip-1, zip-11, zip-2, zip-4, zip-9, zipt-1, zipt-11, zipt-2.4, zipt-7.2, zipt-9, ZK1010.10, ZK1098.13, ZK1098.2, ZK1098.3, ZK1127.5, ZK1236.5,
ZK1248.15, ZK1248.19, ZK1290.22, ZK1290.5, ZK1307.8, ZK1320.9, ZK154.4, ZK154.5, ZK154.6, ZK154.8, ZK154.t3, ZK177.1, ZK20.8, ZK20.9, ZK265.11, ZK287.12, ZK377.13, ZK39.12, ZK418.5, ZK470.2, ZK484.6, ZK512.2, ZK512.4, ZK512.8, ZK524.4,
ZK546.5, ZK593.13, ZK593.14, ZK632.10, ZK632.11, ZK632.2, ZK637.14, ZK637.6, ZK643.2, ZK643.5, ZK673.4, ZK686.2, ZK688.5, ZK688.7, ZK688.9, ZK697.16, ZK792.10, ZK795.2, ZK795.3, ZK809.11, ZK809.12, ZK809.5, ZK829.7, ZK858.6, ZK945.12,
ZK945.13, ZK970.10, ZK970.11, ZK973.1, ZK973.11, ZK973.8, ZK994.7, ZK994.t2, znf-207, znf-598, znf-706, zoo-1, ztf-13, ztf-17, ztf-23, ztf-3, ztf-7, zwl-1, zyg-1, zyg-8

Factor: D3YT77
